Organism: Homo sapiens
Source: Enrichr library DisGeNET
Set type: genes associated with a disease
Resource: https://www.disgenet.org

Genes (24):
AFG3L2, CACNA1S, COA5, COA7, COA8, COQ8A, COX10, COX14, COX20, COX6B1, FASTKD2, GABRA3, ISCU, KCNE3, KCNJ18, MT-TN, MT-TS1, PET100, SCN4A, SCO1, SDHA, SDHAF1, SDHD, TACO1

Gene list: Increased intramyocellular lipid droplets
